Organism: Arabidopsis thaliana
Source: Gene Ontology annotations
Aspect: biological process
Evidence codes: IBA biological aspect of ancestor; IEA electronic annotation; IMP mutant phenotype; TAS traceable author statement

Genes annotated directly (6):
- CK1: involved in, IBA
- AT4G09760 (Protein kinase superfamily protein): involved in, IBA
- PECT1 (phosphorylethanolamine cytidylyltransferase 1): acts upstream of or within, TAS PMID:17189343 | involved in, IMP PMID:37058128; IEA; IBA
- emb1187 (Protein kinase superfamily protein): involved in, IBA; IEA
- AT1G74320 (Protein kinase superfamily protein): involved in, IBA
- PSD1 (phosphatidylserine decarboxylase 1): involved in, IBA; IEA

Genes annotated directly: involved in, IEA (5):
PSD2, AAPT1, PSD3, AAPT2, PSS1

GO term: phosphatidylethanolamine biosynthetic process
The chemical reactions and pathways resulting in the formation of phosphatidylethanolamine, any of a class of glycerophospholipids in which a phosphatidyl group is esterified to the hydroxyl group of ethanolamine.
Identifier: GO:0006646
Synonyms: phosphatidylethanolamine anabolism; phosphatidylethanolamine biosynthesis; phosphatidylethanolamine formation; phosphatidylethanolamine synthesis
Parent terms: is a phosphatidylethanolamine metabolic process; is a glycerophospholipid biosynthetic process
